Gene list: idiopathic pulmonary fibrosis
Species: Homo sapiens
Database: Harmonizome dataset DISEASES Text-mining Gene-Disease Association Evidence Scores
Description: An idiopathic interstitial pneumonia which is a distinctive type of chronic fibrosing interstitial pneumonia with thick scarring in the lung creating a honeycomb appearance. The main symptoms start insidiously as shortness of breath on exertion, cough, and diminished stamina. Other common complaints include weight loss and fatigue. The level of oxygen in the blood decreases, and the skin may take on a bluish tinge (called cyanosis) and the ends of the fingers may become thick or club-shape. In most people, symptoms worsen over a period ranging from about 6 months to several years. (Human Disease Ontology, DOID_0050156)
Set type: disease
Association: gene-disease associations from automated text-mining of biomedical literature
Measurement: association by text-mining

Genes (298):
TGFB1, SFTPC, MUC1, SFTPD, FN1, SMAD3, MMP7, SFTPA2, CCN2, TERT, SMAD2, MUC5B, ELMOD2, NOP10, DKC1, IL1B, NHP2, CCL2, CCL13, NOX4, CXCL8, CCL18, CD4, CXCL10, CCL17,
TNF, LTBP1, SFTPA1, CXCL5, TIMP1, PPL, MMP9, CCL22, CDH1, MMP1, CCL3, TINF2, SERPINH1, PDGFB, FASLG, AGER, CCN4, CXCL11, SCGB1A1, MPO, DDR1, SMAD7, MMP2, AEBP1, TNC,
CXCR3, EDN1, ZNF467, LIPF, FGF2, PROS2P, COL3A1, LCLAT1, ALB, ART5, AKT1, CXCL12, LPAR1, STN1, SFTPB, CXCL17, SPPL2C, MMP8, F2RL1, SERPINE1, AQP5, IGF1, ACTA2, ANKRD42, S100A9,
WNT3A, XBP1, SOD3, ENPP2, B3GAT3, MDGA2, IGFBP5, SRXN1, IL1RN, TOLLIP, CXCR2, IL13, PACSIN1, GSX1, COL1A2, F2RL3, WNT7B, ARID3A, CAV1, ROMO1, ELANE, LPAR4, HPS1, BPIFA1, S100A4,
NOX1, COL1A1, CXCL9, CCR2, CCR7, PPT1, TNFRSF1B, PTK2, HS6ST2, MPHOSPH9, TP53, DECR1, CR1, LPAR2, CCL21, CRP, IL1A, SOCS1, CRIP1, CDH2, RETNLB, AARS1, HAVCR2, ACE, TMOD3,
MRTFA, THY1, CCL16, GRHL2, DCLRE1C, ICAM1, HPS6, KREMEN1, MAPK8, F3, SOD2, WAPL, MKNK2, IL22RA2, CCR5, CD68, TLR9, FGF7, DNTT, LCP1, LILRA6, STK17B, VEGFA, JUN, VEGFD,
PTGS2, DDAH1, TJP1, CDKN2D, POSTN, CASP3, NEIL3, HS6ST1, CD79A, PSMB1, PTEN, IL6, AGT, CARD10, IL10, PPP6R2, SAMD7, EDNRA, SHH, KLK8, PDE6G, ERAS, LOX, SERPINB4, SNAI1,
TADA3, COL6A3, CAPG, MMP12, TIMP2, TNFRSF1A, IL2RA, CMA1, FHIT, HMGB1, MAP2K5, FGF1, ADGRE1, DEFA3, KEAP1, FOXA3, GCSH, VCAN, DEFB104B, OPTN, DEFA1, DEFA1B, CD151, SPP1, DEFB1,
DMBT1, KRT8, CSF2, CD34, PTGER2, LTB4R, CDKN1A, H3-7, MIR21, AKAP9, H3-3A, H3-3B, IGFBP3, TGFB3, FGF10, TARS2, ART1, PDE6D, ADAM19, MYBL1, IL17RB, TIMP4, TGFBR1, TLR3, HIPK2,
SMO, STAT3, USB1, SEMA7A, IL23A, S100A8, KRT19, ECE1, PLG, YY1, MIR210, TAGLN2, PSMB5, MIR185, ART3, FOXP3, HDAC4, IL4R, DKK4, IL1R1, MIRLET7D, CCL4, NMNAT1, RTEL1, F2R,
TIGAR, TMEM67, MMP25, ING4, ITGAM, PLAAT4, CALCR, MAP2K1, GRP, CD53, CRPPA, CHI3L1, ATP12A, ATP4A, CNTFR, AGO1, CEACAM6, RAPGEF3, KRT18, C5AR1, SPR, SMURF1, PIDD1, DNM2, TFRC,
ARG1, SMURF2, HDAC9, HLTF, TMBIM6, SERPINB1, IL4, BMP4, FZD2, ADO, FBN2, WNT1, CCL19, DDIT3, DNMT3B, SULF2, CD83, OLFM4, TNFSF10, CD207, RNASE3, MBTPS1, ADAMTS9
